sphingolipid binding
Gallus gallus, Gene Ontology annotations

Binding to a sphingolipid, a class of lipids containing the long-chain amine diol sphingosine or a closely related base (a sphingoid).

Identifier: GO:0046625
Parent terms: is a lipid binding
Child terms with annotated genes: glycosphingolipid binding (4); ceramide binding (8)
Aspect: molecular function
Evidence codes: IEA electronic annotation

Genes annotated directly (3):
- CERKL (ceramide kinase like): enables, IEA
- PHB2 (prohibitin 2): enables, IEA
- TRAF2 (TNF receptor associated factor 2): enables, IEA

Further genes annotated to more specific terms (10):
CPTP, LAMA1, CERT1, PLTP, EPDR1, CLN8, VDAC2, PLA2G4A, LAMB1, RTN4R
